microRNA set: negative regulation of CAMKK-AMPK signaling cascade (GO:1905290)
Species: Mus musculus
Database: miEAA, GO Annotations indirect mature

microRNAs (2):
- mmu-miR-17-5p
- mmu-miR-20a-5p
